respiratory chain complex IV assembly
Bos taurus, Gene Ontology annotations

The aggregation, arrangement and bonding together of a set of components to form respiratory chain complex IV (also known as cytochrome c oxidase), the terminal member of the respiratory chain of the mitochondrion and some aerobic bacteria. Cytochrome c oxidases are multi-subunit enzymes containing from 13 subunits in the mammalian mitochondrial form to 3-4 subunits in the bacterial forms.

Identifier: GO:0008535
Synonyms: cytochrome c oxidase complex assembly
Parent terms: is a cytochrome complex assembly
Child terms with annotated genes: mitochondrial respiratory chain complex IV assembly (27)
Aspect: biological process
Evidence codes: IBA biological aspect of ancestor; IEA electronic annotation; ISS sequence or structural similarity

Genes annotated directly (2):
- COA6 (cytochrome c oxidase assembly factor 6): involved in, IEA; ISS; IBA
- MT-CO3: involved in, ISS

Genes annotated directly: involved in, IEA (4):
- COX3 (cytochrome c oxidase subunit III)
- SCO2 (synthesis of cytochrome C oxidase 2)
- SCO1 (synthesis of cytochrome C oxidase 1)
- COX10 (cytochrome c oxidase assembly factor heme A:farnesyltransferase COX10)

Further genes annotated to more specific terms (24):
- A0A3Q1M3Y5
- A0AAA9TA81
- BCS1L (BCS1 homolog, ubiquinol-cytochrome c reductase complex chaperone)
- CEP89 (centrosomal protein 89)
- COA3 (cytochrome c oxidase assembly factor 3)
- COA4 (cytochrome c oxidase assembly factor 4 homolog)
- COA5 (cytochrome c oxidase assembly factor 5)
- COA7 (cytochrome c oxidase assembly factor 7)
- COA8 (cytochrome c oxidase assembly factor 8)
- COX11 (cytochrome c oxidase copper chaperone COX11)
- COX14 (cytochrome c oxidase assembly factor COX14)
- COX16 (cytochrome c oxidase assembly factor COX16)
- COX19 (cytochrome c oxidase assembly factor COX19)
- COX20 (cytochrome c oxidase assembly factor COX20)
- FASTKD3 (FAST kinase domains 3)
- LOC100335467 (small integral membrane protein 20-like)
- PET100 (PET100 cytochrome c oxidase chaperone)
- SMIM20 (small integral membrane protein 20)
- STMP1 (short transmembrane mitochondrial protein 1)
- SURF1 (SURF1 cytochrome c oxidase assembly factor)
- TIMM21 (translocase of inner mitochondrial membrane 21)
- TMEM223 (transmembrane protein 223)
- UQCC5 (ubiquinol-cytochrome c reductase complex assembly factor 5)
- UQCC6 (ubiquinol-cytochrome c reductase complex assembly factor 6)
